# RNA polymerase subunits (POLR)

Organism: Homo sapiens
Source: HGNC gene groups

RNA polymerase (RNAP or RNApol), also known as DNA-dependent RNA polymerase, is an enzyme that produces primary transcript RNA.

Members (34):
- POLR2F (RNA polymerase II, I and III subunit F)
- POLR3B (RNA polymerase III subunit B)
- POLR3H (RNA polymerase III subunit H)
- POLR3GL (RNA polymerase III subunit GL)
- POLR2A (RNA polymerase II subunit A)
- POLR2J (RNA polymerase II subunit J)
- POLR1H (RNA polymerase I subunit H)
- POLR2D (RNA polymerase II subunit D)
- POLR3G (RNA polymerase III subunit G)
- POLR2M (RNA polymerase II subunit M)
- POLR2C (RNA polymerase II subunit C)
- POLR3A (RNA polymerase III subunit A)
- POLR3C (RNA polymerase III subunit C)
- POLR2H (RNA polymerase II, I and III subunit H)
- POLR2J2 (RNA polymerase II subunit J2)
- POLR3F (RNA polymerase III subunit F)
- POLR2G (RNA polymerase II subunit G)
- POLR2J3 (RNA polymerase II subunit J3)
- POLR1E (RNA polymerase I subunit E)
- POLR1A (RNA polymerase I subunit A)
- POLR3E (RNA polymerase III subunit E)
- POLR2L (RNA polymerase II, I and III subunit L)
- POLR1G (RNA polymerase I subunit G)
- POLR2K (RNA polymerase II, I and III subunit K)
- POLR3K (RNA polymerase III subunit K)
- POLR1B (RNA polymerase I subunit B)
- POLR2B (RNA polymerase II subunit B)
- CRCP (CGRP receptor component)
- POLR1D (RNA polymerase I and III subunit D)
- POLR1C (RNA polymerase I and III subunit C)
- POLR1F (RNA polymerase I subunit F)
- POLR2I (RNA polymerase II subunit I)
- POLR2E (RNA polymerase II, I and III subunit E)
- POLR3D (RNA polymerase III subunit D)

Identifier: HGNC group 726
